Organism: Rattus norvegicus
Source: Alliance of Genome Resources disease annotations
Evidence codes: IEA electronic annotation

Associated genes (1):
- Srsf1 (serine and arginine rich splicing factor 1): implicated via orthology, IEA based on SRSF1 (Hsa)

Disease: neurodevelopmental disorder with dysmorphic facies and behavioral abnormalities
An autosomal dominant intellectual developmental disorder that has material basis in heterozygous mutation in the SRSF1 gene on chromosome 17q22.
Identifier: DOID:0070513
Synonyms: NEDFBA
Parent terms: is a autosomal dominant intellectual developmental disorder
